Transcription factor: ETV7 (ETS variant transcription factor 7)
Species: Homo sapiens
Database: ChEA3 tissue library, hematopoietic
Content: genes co-expressed with the factor in samples of this tissue

Co-expressed genes (300):
RP11-14I17.1, PGAM1P7, KCNH7, RP11-665E10.5, RP11-204M4.1, GYG1P3, OPN1MW, RPS15AP27, RPL31P56, GYG1P1, CLUHP4, RP11-552E4.5, C1QL3, RP3-481A17.1, LRIT2, RP11-644F5.15, GBP1, IGHV1OR16-3, PIGHP1, RP11-383F6.1, RPL7L1P12, RP11-91P24.1, RP11-728C8.1, AC136352.3, COP1P1,
IGHV1-12, ZNF524, MED1, ALG1L9P, LAP3, TAP1, RP11-404P21.9, RP11-1084A12.1, GAPDHP59, RPL8P2, DPRXP4, TRAFD1, CTDSPL2, SLAMF8, UBE2L6, DAPP1, IDO1, IL4I1, FAM27E2, IFI30, APOBEC3A, SDHDP2, CARD16, CD274, AL357140.1,
RPL7P42, CCR7, CTD-2313J17.3, CT476828.11, CT476828.22, LAMP3, RP13-228J13.10, RP11-548K12.8, RP11-34H11.3, TYW3, PALB2, RP11-1212A22.8, UBD, MMP12, FKBP14, LAMTOR5P1, SPATA24, SP140L, RAP1AP, PRPF18, PILRA, CCL22, RP11-333A23.2, CTC-398G3.1, HSPA8P11,
IGSF6, RPL13AP, CTC-534B23.1, MMP7, S100A11, GS1-309P15.4, OAS1, RP11-510M2.8, CFB, HSPB1P2, CTB-152G17.4, RP11-1O7.1, CRLF2, ADI1, CCL19, RP11-667K14.8, PTER, USP4, NME2P1, RPL3P13, TMEM86A, CXCL13, CAMK2D, WASL, HLA-DPA1,
HLA-DQB1, CXCL16, SYNGR2, RP11-501C14.9, TNFSF10, CTBP2, SERPINB7, ZDHHC4, AC026954.6, DEPP1, RP4-798A17.5, ZNF227, EBI3, PRDX3P2, MX1, RP11-76E16.2, RP11-160N1.8, RP11-72I8.2, RP5-862P8.3, MARK3P1, CYCSP5, TRAF1, RP11-11C20.1, LAD1, WARS1,
HLA-DRB1, CD86, COXFA4L3, PSME2, OR2T32P, ALDH2, ISG15, ETV3L, RP11-419C5.3, IL27, BP-21264C1.1, IFI35, CTSH, RPL7P22, CCL8, AC073869.2, HLA-DRB3, ZNF268, EPCIP, RP11-526D8.7, RP13-824C8.2, CLUHP10, CR848007.2, BATF2, CTD-2045M21.1,
RIOK1, FCRL1, CCL7, GYG1, NKAIN2, TMEM176B, PHB1P5, RPL23AP36, RAMP1, TTC23L, PSMB9, CXCL5, PLA2G7, RPSAP45, EIF4A2P2, STAT1, HLA-H, CD83, TUBG2, AC092570.3, IGLON5, RPSAP36, LILRA3, TYROBP, AC013262.1,
CXCL9, IFIT3, TXN, RPS6P16, TRIM14, CCL2, GBP5, NINJ1, GLYAT, CYRIA, PARG, CD1E, LAMTOR3, RP1-241P17.4, HNRNPDP1, MRPL32P1, IFITM2, CTB-83J4.3, RGS13, ADAMDEC1, AF165138.7, IFITM3, ARGFX, FCER1G, STK4,
AC093106.4, DOCK8, MRPS10, TMX2-CTNND1, RP11-12M9.3, RP3-445O10.1, TMEM176A, LA16C-306E5.1, CD14, TMSB4XP4, ARL16, VMO1, CBR3, INSM1, SIAH2, RP11-468E2.4, SMAD1, TMSB4X, EPSTI1, GLIPR2, OASL, KRT18P47, XXBAC-BPG246D15.9, FPR3, CNNM3,
DPPA2P1, RP11-807E13.3, LGALS2, ANKRD22, FAM27E3, SMCO4, ACP5, B2M, ZC2HC1C, RP11-616K22.1, CD40, RP3-391O22.3, PTCHD3P1, MSC, HCK, RP11-779O18.4, RP11-1264N5.1, EEF1E1-BLOC1S5, PPCS, NPC2, H1-12P, ENOX2, RPL35P3, RASSF4, C2orf76,
TIPE2, CTB-96E2.2, CD80, HLA-DRB4, AC010150.1, RP3-408N23.4, USP7, RP11-274E7.2, RP11-506B6.5, SLC7A11, SAMSN1, MS4A7, LTBR, BIRC3, GPBAR1, DCP2, ADAP2, GBP2, RP11-302I18.1, C1QA, GPR137B, ZNF540, MED28P2, CYCSP24, CDC42BPG,
PSD3, CXCR2P1, RP5-1053E7.2, PPP1R7, CSF2RA, C1QB, ME3, TMEM37, CASZ1, KRT19P2, HLA-W, STX4, CCDC190, FGL2, RPL7P9, ZNF764, NCCRP1, ZNF860, FTL, DUTP6, SLC26A9, SMIM21, LSP1, FABP5, CTD-2336H13.1
